Organism: Macaca mulatta
Source: Gene Ontology annotations
Aspect: molecular function
Evidence codes: IBA biological aspect of ancestor; IEA electronic annotation

Genes annotated directly (1):
- UBA5: enables, IEA; IBA

GO term: UFM1 activating enzyme activity
Catalysis of the activation of the small ubiquitin-related modifier UFM1, through the formation of an ATP-dependent high-energy thiolester bond.
Identifier: GO:0071566
Parent terms: is a ubiquitin-like modifier activating enzyme activity
